Organism: Aspergillus nidulans FGSC A4
Source: Gene Ontology annotations
Aspect: biological process
Evidence codes: IEA electronic annotation

Genes annotated directly (1):
- ANIA_00046 (histidine--tRNA ligase): involved in, IEA

GO term: histidyl-tRNA aminoacylation
The process of coupling histidine to histidyl-tRNA, catalyzed by histidyl-tRNA synthetase. The histidyl-tRNA synthetase is a class-II synthetase. The activated amino acid is transferred to the 3''-OH group of a histidine-accetping tRNA.
Identifier: GO:0006427
Parent terms: is a tRNA aminoacylation for protein translation
